# structural constituent of postsynaptic actin cytoskeleton

Organism: Danio rerio
Source: Gene Ontology annotations
Aspect: molecular function
Evidence codes: IBA biological aspect of ancestor

The action of a molecule that contributes to the structural integrity of a postsynaptic actin cytoskeleton.

Genes annotated directly (1):
- actb2 (actin, beta 2): enables, IBA

Identifier: GO:0098973
Parent terms: is a structural constituent of cytoskeleton; is a structural constituent of postsynapse
